Gene list: Mevastatin TTD 00009287
Species: Homo sapiens
Database: Enrichr library DSigDB
Set type: genes related to a drug: targets, kinase assay hits, perturbation signatures and literature links
Resource: http://tanlab.ucdenver.edu/DSigDB/DSigDBv1.0/

Genes (11):
- NR3C1 (nuclear receptor subfamily 3 group C member 1)
- TDP1 (tyrosyl-DNA phosphodiesterase 1)
- NPSR1 (neuropeptide S receptor 1)
- JAK2 (Janus kinase 2)
- CYP19A1 (cytochrome P450 family 19 subfamily A member 1)
- IDH1 (isocitrate dehydrogenase (NADP(+)) 1)
- SMARCA2 (SWI/SNF related BAF chromatin remodeling complex subunit ATPase 2)
- DRD2 (dopamine receptor D2)
- NR0B1 (nuclear receptor subfamily 0 group B member 1)
- HMGCR (3-hydroxy-3-methylglutaryl-CoA reductase)
- AR (androgen receptor)
